Transcription factor: NKX11
Species: Homo sapiens
Database: ChEA3, ARCHS4 co-expression library
Content: the 300 genes whose expression follows the factor's most closely across public RNA-seq samples

Co-expressed genes (300):
CROCCP4, SMUG1P1, KRTAP5-6, BHLHE23, PAWRP1, TNRC18P3, YBX1P4, CROCC, ZNF123P, ECEL1P1, ELOA3DP, NRBF2P5, PRSS29P, OR10H3, CHEK2P4, KRT8P10, CCDC42, BIN2P2, STK25P1, GLIS1, CCM2L, ALG14, KRT8P51, ABHD17AP6, UBE2Q2P1,
RNY4P13, PPP1R26P4, FAM90A9, UNC93B6, HOXD13, MYCLP2, ZBTB26, PPP1R26P2, ZNF780B, CTC1, PROKR1, ITM2A, KRT8P45, WNT1, EIF5P2, SLC18A1, TACC1P1, ST13P18, DUX4L19, CCNL1, SCOCP1, MTRF1LP1, OR10H5, VEZF1P1, OR1A2,
UQCRHP4, SERP2, REXO1L12P, GTF2IRD2P1, UBE2Q2P8, TRIM60P17, HSPA8P20, GPR25, OR2F2, ZNF625-ZNF20, FCGR2A, PPP1R3G, REXO1L2P, PTCHD3P3, HOMER2P1, OR8H1, FEM1AP4, ZBTB4, NBPF3, ELOA3P, KRT17P1, HMGB2P1, PRDM12, CYP2D6, TUBB4BP6,
EIF4A2P5, CLEC4D, OR2AI1P, PTENP1, KLF2P2, MRM3P1, CT47B1, PARD6G, CILP2, ST6GALNAC2P1, SETP5, SP7, RNF207, HS3ST6, TMCO5B, HMGN2P19, USP17L17, ODAD3, OR10G1P, USP17L9P, ERICH6, MTCO3P4, MTCYBP10, FAM91A3P, CSTL1,
OPA3, IGHD1-1, IGHD1-14, IGHD1-20, IGHD1-26, IGHD1-7, IGHD1OR15-1A, IGHD1OR15-1B, IGHD2-21, IGHD4-11, IGHD4-17, IGHD4-23, IGHD4-4, IGHD4OR15-4A, IGHD4OR15-4B, IGHD5-12, IGHD5-18, IGHD5-24, IGHD5-5, IGHD5OR15-5A, IGHD5OR15-5B, IGHD6-13, IGHD6-19, IGHD6-25, IGHD6-6,
IGHD7-27, IGHVIII-22-2, TRBD1, TRDD1, TRDD2, TRDD3, NMTRS-TGA3-1, TRIM60P10Y, ELOCP4, OR2AG2, HMGN1P35, IGHD3OR15-3A, IGHD3OR15-3B, TSPY21P, SCN10A, KRTAP5-14P, ELOCP13, SIRPB1, OR1R1, NBPF5P, YWHAEP2, SETP6, TSPY16P, IGHD2OR15-2A, IGHD2OR15-2B,
MTND3P3, LRRN4CL, FAM90A13, ELOCP9, DRC11L, CDY8P, SKINT1L, RPL7P9, MTND3P20, GOLGA6C, RPS10P18, KLF15, OR3B1P, ADGRD2, FOXD2, IGKV2D-36, GPX1P1, IGKV2D-38, HNRNPA1P54, BORCS8, BICRA, ZNF222, NPFFR1, CGB1, IQCF6,
HSP90AA2P, PAQR5, SAMD11P1, ELOCP10, ELOCP34, CARD6, DACT3, BRK1P2, EEF1A1P6, CRIPTOP1, TLR6, USP9YP24, RPL7P47, CTSLP2, HNRNPUL2-BSCL2, SLC26A8, DISP2, MTATP6P15, ATF7IP2, TPRN, HINT3, TPI1P1, IGHVII-67-1, ZCWPW2, SIAE,
FAM47B, DRD5P2, BMPR1AP2, RNASE10, ZNF575, ADGRE1, UBE2V1P7, TMEM213, LRP2BP, TMEM14EP, ELOCP17, KCTD18, ADM2, FAM177A1P1, CDC42P1, EIF4A1P13, TLCD3B, METTL21A, CROCC2, RBMY2UP, SCAND3, AMDHD1, MORN3, RPS23P8, ESRRAP2,
PUS10, H3C6, MRPL32, SMG1P7, CNBD2, MTND4P27, PKD1L2, ZNF440, CHMP4BP1, KRT8P37, PABIR3, RASEF, GOLGA8CP, ME2, PCDHB6, ETV2, L3MBTL1, CYP1A2, SIGLEC11, NFYB, MAB21L2, H2AC15, ABHD17AP7, TBC1D29P, KLF2P3,
RPL14P3, KRTAP10-2, EEF1B2P7, CROCCP1, PPIAP15, FAM227B, DUX4L18, C1QL3, GSTT4, PSG10P, CFAP144P1, SLC6A10P, RPL24P4, ANP32BP1, TRIM64, ELOCP11, ELOCP16, MESTP1, KRT8P3, NAGPA, EIF5AP4, BCDIN3D, SKOR2, RPS6KA5, XPOTP1,
GTF2IP23, TMEM182, FCAR, CDK19, TPRXL, SLC22A20P, TMEM236, H2AC20, PRKAG1, VN2R9P, PRMT9, FHAD1, PABPC3, EVX2, CT45A8, UEVLD, RAD9B, POMZP3, CYB5R4, HLA-F, RIC3, TRIM64B, TBC1D3E, IGHV1OR16-2, ARL16
